Organism: Homo sapiens
Source: ChEA3 tissue library, all tissues
Content: genes co-expressed with the factor in samples of this tissue

Co-expressed genes (300):
NICOL1 RPS15AP38 MEX3A MAP1B FOXG1 MAP6 CNIH2 CELF5 UNCX FIMP1 LHX5 EMX2 KIF5C RPL17P25 AC007365.4 DDAH2 DPYSL4 SIX3 TIMM44 RP5-878I13.1 H3P6 GPC2 GAL3ST4 RPS15AP11 CTD-2218G20.1
ZFTA RP11-325O24.5 RP11-283C24.2 ZIC1 LEMD1 CTXN1 ISLR2 EOMES MTND3P25 NPIPA3 PRDM16 RPL17P37 FEZF2 DTX3 ZNF618 HNRNPA1P40 VPS37D KHDRBS3 ELAVL3 ATCAY CDKN1C MAN1A2 NACAD NAT14 NAV1
INSM1 STMN2 GLI3 TUBA1A MYT1 RPL7AP73 LINGO1 STMN3 AC069154.4 RP11-61F5.1 PGM5P2 AC017080.1 LYLDT1 AC105399.2 IGSF21 RP11-20O24.4 ZNF428 POU3F3 GTF2IP1 GAP43 TMEM163 RP11-83J16.3 TCAF1 RPL3P4 EFS
DALRD3 NHLH1 UCHL1 RPL34P1 RPS24P17 NKAIN4 ARMCX7P RP1-52D1.1 ZIC4 NPM1P40 RP11-563H6.1 RP11-1046B16.1 SVBP PHF21B STMN4 RP11-107F6.4 GNAZ GPR153 RP11-507E23.1 APC2 RPL27AP8 CARMIL3 RP11-296O14.1 ZFHX4 INSM2
AC012671.2 CHST8 RP11-83M16.1 RP11-232D9.1 GDAP1L1 ELAVL4 NEDD4L GPM6A TBR1 CHCHD6 RP13-258O15.1 DENND6B RPL36AP39 ZSCAN18 GNG4 SCRT1 RPS24 RP11-510M2.7 RP11-53I6.1 FAM171A2 SYNGR3 CENPV INA NDN CASTOR3P
RP11-383G10.3 SYT11 TTC3 RP11-618K16.4 RP5-1174J21.1 DNER RPL17P1 MORN4 SPINK9 PNISR XKR6 PFDN6 PPDPF CTD-2550O8.7 COPS9 RPS2P35 CLIP3 ANO8 ST8SIA2 DNAAF4 MPP3 CTC-505O3.1 RP11-94D20.1 AC073657.1 RPS24P16
TTC9B DYNLT2B RP11-299L17.1 ANKRD26 CTB-50L17.2 EMX1 RPL6P25 SBK1 CELF3 RPS16P9 SRPK2P1 TCEAL5 IGF2BP2 ZFHX2 KB-1247B1.1 MAB21L3 PCDHA13 BARHL2 RP11-34P1.2 RPL13AP CTB-159G17.3 DRAXIN ARHGEF9 CEP89 RPS20P2
RPL3P13 PAGR1 SLC22A17 RPS15AP40 TUBB2B ARHGAP33 FXYD6 PCBP4 C1orf122 ZNF48 ELFN1 KLC1 RTF1 GJD2 PRR36 RPS3AP42 AC007279.2 DRC5 SPP2 CDK20 FNDC5 SYT5 MSANTD3-TMEFF1 RPL13AP2 RP11-793K1.1
CCDC112 GDF11 RP11-796G6.1 AC008753.3 RPS15AP12 RP11-397E7.1 CACNB3 KIF3A CTNND2 GDF1 SMIM11B CAMK2N2 BRSK2 TAGLN3 CTA-276O3.4 KIAA0408 RP11-122G18.7 RP11-715I4.1 SANBR SRGAP3 MAGEF1 SSBP3 REEP2 RPL13 MTND6P25
MED19 ZNF302 OR9Q1 AC005786.3 DPYSL5 HSD11B1L NKAIN1 KLHDC8A FZD3 HECW1 RP11-255I10.1 RP11-624L12.1 RP11-275I14.2 RP11-1072C15.1 CTC-479C5.11 RPS27P14 RP3-375P9.2 CDH4 RPL38P1 RPS16P8 KLHDC8B RP11-165H4.2 GMFB PHF14 KCNN1
NMNAT2 AC017078.1 MAP2 RPS27P15 CTD-2086L14.1 KALRN TAFA5 RSF1 RPL37P6 PIN1 RPL17P20 GNG3 RP11-321C24.4 PPP1R1A GMPSP1 TUBB2A SEPTIN3 RP11-467I20.3 RP11-179H18.5 RPL17P41 RPL38 RP11-379B18.1 LRRC4B AC007386.3 ANKS1B
RP11-462L8.2 RPL13P6 RP11-466F5.9 CTD-2073O6.1 RPL24P2 RPL9P28 AC005534.6 INAFM1 GRK4 TMEM121B RPS15AP24 PIANP PAK5 RP5-890O15.3 RPS10P16 UBE2R2 RPL34P26 NXPH4 COX7C RP13-585F24.1 RP13-15M17.1 CWC15 GDI1 RP11-67P15.1 SLIT1

Transcription factor: LHX2 (LIM homeobox 2)
